# Positive Regulation of Protein-Containing Complex Assembly (GO:0031334)

Organism: Homo sapiens
Source: Enrichr library GO Biological Process 2026
Set type: genes annotated to a Gene Ontology biological process
Resource: http://www.geneontology.org/

Genes (105):
- CD36 (CD36 molecule (CD36 blood group))
- SRC (SRC proto-oncogene, non-receptor tyrosine kinase)
- LATS1 (large tumor suppressor kinase 1)
- ZDHHC1 (zDHHC palmitoyltransferase 1)
- GNL3L (G protein nucleolar 3 like)
- BIK (BCL2 interacting killer)
- SUMO1 (small ubiquitin like modifier 1)
- TERF1 (telomeric repeat binding factor 1)
- SNCA (synuclein alpha)
- ABCA1 (ATP binding cassette subfamily A member 1)
- IL5 (interleukin 5)
- MAPK8 (mitogen-activated protein kinase 8)
- TAL1 (TAL bHLH transcription factor 1, erythroid differentiation factor)
- TP53 (tumor protein p53)
- LATS2 (large tumor suppressor kinase 2)
- RACK1 (receptor for activated C kinase 1)
- PLEK (pleckstrin)
- PLCG2 (phospholipase C gamma 2)
- TLR4 (toll like receptor 4)
- ICE1 (interactor of little elongation complex ELL subunit 1)
- RASIP1 (Ras interacting protein 1)
- BCL2L11 (BCL2 like 11)
- LGALS3 (galectin 3)
- DHX33 (DEAH-box helicase 33)
- PIEZO1 (piezo type mechanosensitive ion channel component 1 (Er blood group))
- KCNK6 (potassium two pore domain channel subfamily K member 6)
- CXCL13 (C-X-C motif chemokine ligand 13)
- MYD88 (MYD88 innate immune signal transduction adaptor)
- SLF2 (SMC5/6 complex localization factor 2)
- TLR6 (toll like receptor 6)
- BRK1 (BRICK1 subunit of SCAR/WAVE actin nucleating complex)
- CASR (calcium sensing receptor)
- PSMC6 (proteasome 26S subunit, ATPase 6)
- TRIM65 (tripartite motif containing 65)
- TFRC (transferrin receptor)
- ATR (ATR checkpoint kinase)
- BRCC3 (BRCA1/BRCA2-containing complex subunit 3)
- SYK (spleen associated tyrosine kinase)
- ATM (ATM serine/threonine kinase)
- RHOC (ras homolog family member C)
- MMP3 (matrix metallopeptidase 3)
- TPPP2 (tubulin polymerization promoting protein family member 2)
- SPIDR (scaffold protein involved in DNA repair)
- TRABD2A (TraB domain containing 2A)
- NRG1 (neuregulin 1)
- ZDHHC5 (zDHHC palmitoyltransferase 5)
- MAVS (mitochondrial antiviral signaling protein)
- SH3GLB1 (SH3 domain containing GRB2 like, endophilin B1)
- TTBK1 (tau tubulin kinase 1)
- PTPN22 (protein tyrosine phosphatase non-receptor type 22)
- RAP1B (RAP1B, member of RAS oncogene family)
- CLU (clusterin)
- FERMT2 (FERM domain containing kindlin 2)
- TNF (tumor necrosis factor)
- STMP1 (short transmembrane mitochondrial protein 1)
- UNC13B (unc-13 homolog B)
- FNIP2 (folliculin interacting protein 2)
- FNIP1 (folliculin interacting protein 1)
- FSCN1 (fascin actin-bundling protein 1)
- USP50 (ubiquitin specific peptidase 50)
- PRKD1 (protein kinase D1)
- GBP2 (guanylate binding protein 2)
- TGFB1 (transforming growth factor beta 1)
- TRABD2B (TraB domain containing 2B)
- BAK1 (BCL2 antagonist/killer 1)
- HRK (harakiri, BCL2 interacting protein)
- VCP (valosin containing protein)
- GSK3B (glycogen synthase kinase 3 beta)
- SKAP1 (src kinase associated phosphoprotein 1)
- GBP5 (guanylate binding protein 5)
- TIRAP (TIR domain containing adaptor protein)
- CLEC7A (C-type lectin domain containing 7A)
- ISG15 (ISG15 ubiquitin like modifier)
- PPP2CA (protein phosphatase 2 catalytic subunit alpha)
- VEGFA (vascular endothelial growth factor A)
- CDH5 (cadherin 5)
- MMP1 (matrix metallopeptidase 1)
- BMF (Bcl2 modifying factor)
- EIF4G1 (eukaryotic translation initiation factor 4 gamma 1)
- TPPP3 (tubulin polymerization promoting protein family member 3)
- TPPP (tubulin polymerization promoting protein)
- CSF2 (colony stimulating factor 2)
- BAX (BCL2 associated X, apoptosis regulator)
- PARK7 (Parkinsonism associated deglycase)
- STUB1 (STIP1 homology and U-box containing protein 1)
- BTK (Bruton tyrosine kinase)
- P2RX7 (purinergic receptor P2X 7)
- MPP7 (MAGUK p55 scaffold protein 7)
- AJUBA (ajuba LIM protein)
- SLF1 (SMC5/6 complex localization factor 1)
- ADCY7 (adenylate cyclase 7)
- MARK4 (microtubule affinity regulating kinase 4)
- BBC3 (BCL2 binding component 3)
- CDC42EP2 (CDC42 effector protein 2)
- DDX3X (DEAD-box helicase 3 X-linked)
- MARCHF5 (membrane associated ring-CH-type finger 5)
- FERMT1 (FERM domain containing kindlin 1)
- BID (BH3 interacting domain death agonist)
- HSP90AA1 (heat shock protein 90 alpha family class A member 1)
- DAB2IP (DAB2 interacting protein)
- HDAC6 (histone deacetylase 6)
- TLR9 (toll like receptor 9)
- CASP1 (caspase 1)
- MED25 (mediator complex subunit 25)
- NEK7 (NIMA related kinase 7)
